microRNA set: 1-phosphatidylinositol-4-phosphate 3-kinase activity (GO:0035005)
Species: Rattus norvegicus
Database: miEAA, GO Annotations indirect mature

microRNAs (2):
- rno-miR-30c-1-3p
- rno-miR-384-5p
